Organism: Homo sapiens
Source: ChEA3 tissue library, osteoblast
Content: genes co-expressed with the factor in samples of this tissue

Co-expressed genes (300):
NPW, ISYNA1, NOP53, ZNF580, UBALD1, FZD2, DNAJC4, EVA1B, CERS4, FIZ1, HSF1, DNM1, USP43, YBX3, SPSB3, NME3, PGLS, ANXA3, SSPOP, ZNF414, ZNF444, RPL13, ITM2C, C8orf82, CDC34,
TLE5, THAP11, HIF3A, TRIR, COL9A2, MPST, ZNF768, MDFI, GYPC, CTU1, H1-10, FAAP20, TMEM216, RASL10B, COL9A3, PNMT, ZNF579, TMEM238, TJP3, CITED4, IP6K3, RPS9, DDX11L9, RPS8, RPL28,
TFEB, ITGB4, GNB5, BAX, PDE6B, PLTP, MED29, ZNF524, SHF, KRT8, UBE2J2, CCDC106, APOE, WBP1, AUP1, ZNF219, FLOT1, OXA1L, SLC25A6, DEAF1, CDC42EP5, ZNF467, DENND2A, AGPAT2, RPL3,
RPL18A, IFITM3, PLCD3, MAP1LC3A, NSMF, IL31RA, SSU72, CST3, NR2F6, MED15P9, SERF2, FBXO2, JUND, ZNF787, ZNF581, CMBL, MAZ, TMEM42, A1BG, KLF2P4, GPX1, TRIP10, HES4, ETNK2, MAP2K7,
CHCHD10, AC009133.22, MIR1915HG, C15orf61, PTOV1, RPL27A, SHISA5, HEXD, KIF5A, MARK4, TTLL6, PSPN, CRACDL, MTUS2, OLAH, SCAND3, SLC2A4RG, LRRC24, EBPL, C11orf71, APBA3, MAP2K2, LAMP3, RPL8, AC018755.16,
OCEL1, ABCC6P1, BFSP1, SULT1C4, FAM171A2, RASGRP2, FBN2, ARMC12, EIF3G, BCRP3, HMG20B, MED28, KCNH8, TMC6, SYNGR2, UQCRFS1P1, ING4, POLR3E, ATP5F1D, SEPTIN4, TLE2, PAPLN, SLC68A1, SHARPIN, SPON2,
PDLIM1, JOSD2, MAF1, PLD3, JAGN1, TLR9, SIPA1, KRT10, NIPAL4, COL4A5, ING5, ABHD8, MOV10L1, SINHCAFP1, RPLP1, PPP1R35, TMUB2, DUSP23, CPSF1P1, IER5, SELENOO, TCEA2, THAP3, RAB11B, LLGL2,
CCNB1IP1, MAP4K2, PKIB, GPX4, CACNA2D4, RPL13P12, RAB24, CD82, RPLP2, BORCS8-MEF2B, NAT14, BBC3, RABAC1, ARAP3, FCGBP, FUZ, RMND5B, NHERF1, ZNF205, RPS15, AC027612.6, AC234582.2, LITAF, MVB12A, B4GALNT4,
UBTD1, RPL5, TSPAN9, NECAB3, REXO4, SLC12A5, RPL10, RPL13A, IL32, FAHD2B, NKX6-2, PHYHD1, FKBP5, CTD-2576F9.1, APOBEC3F, MPG, BCRP2, CHST2, EIF3FP3, SLC39A3, CZIB, EIF3F, PCDHA2, PCDHA12, RPL18,
FBXL15, CAND2, CORO1B, MTA1, YPEL3, TMUB1, RPS28, RRAS, PABPN1, SETP3, EEF1D, RPL26P19, RPL36, NFKBIE, HOPX, RTL8A, RNASEK-C17orf49, ZFYVE19, ABCC6P2, AMN, FOXO4, RP11-578F21.10, SLC13A3, WASHC1, HES7,
BTBD2, HSD11B1L, SOX12, CIAO3, OCA2, DOC2A, AP000304.12, TRMT2A, CIZ1, SPMIP8, RPL15, HMGN2P15, PTDSS2, PMAIP1, VWA5B2, C1orf35, PRKAB1, TRABD, EBF4, SYNGR1, TMEM205, NGRN, KCNIP3, RP11-290H9.2, TRIL,
RPL10A, INO80E, TMEM63C, VPS28, CNPY3, SH2D3C, BEX3, INO80B, DPPA4, RPS25, PNMA8B, PRDM11, SELENOM, PCBP2, TMEM53, IFITM1, B3GNT5, OBSCN, TIMMDC1, UBE2I, TIPE1, NECTIN2, BEX4, SNRPN, CCND3

Transcription factor: ZNF358 (zinc finger protein 358)
